histone H3 demethylase activity
Saccharomyces cerevisiae S288C, Gene Ontology annotations

Catalysis of the removal of a methyl group from a modified lysine residue of the histone H3 protein. This is a dioxygenase reaction that is dependent on Fe(II) and 2-oxoglutarate.

Identifier: GO:0141052
Parent terms: is a histone demethylase activity
Child terms with annotated genes: histone H3K4 demethylase activity (1); histone H3K9 demethylase activity (2); histone H3K36 demethylase activity (3)
Aspect: molecular function
Evidence codes: IEA electronic annotation

Genes annotated directly (1):
- JHD2 (histone demethylase): enables, IEA

Further genes annotated to more specific terms (3):
- GIS1 (histone demethylase GIS1)
- JHD1
- RPH1 (Rph1p)
